# hereditary multiple exostoses

Organism: Rattus norvegicus
Source: Rat Genome Database disease ontology annotations
Evidence codes: ISO sequence orthology; ISS sequence or structural similarity

An exostosis that has material basis in a mutation on the genes EXT1, EXT2 and EXT3 which results in multiple bony spurs throughout a child's growth.

Genes annotated directly (3):
- Ext1 (exostosin glycosyltransferase 1): ISO from ClinVar PMID:10480354; ISO PMID:12490068; ISO PMID:17767039; 7 more
- Ext2 (exostosin glycosyltransferase 2): ISO from ClinVar PMID:17576681; ISO from CTD PMID:23439489; ISS from MouseDO
- Ptpn11 (protein tyrosine phosphatase, non-receptor type 11): ISO from CTD PMID:21533187

Further genes annotated to more specific terms (7):
- Cep290 (centrosomal protein 290)
- Hspg2 (heparan sulfate proteoglycan 2)
- Il6st (interleukin 6 cytokine family signal transducer)
- Lifr (LIF receptor subunit alpha)
- Pde4d (phosphodiesterase 4D)
- Plcb4 (phospholipase C, beta 4)
- Pth1r (parathyroid hormone 1 receptor)

Identifier: DOID:206
Synonyms: Bessel-Hagen disease; diaphyseal aclasis; Familial Exostoses; Familial Exostosis; Hereditary Deforming Chondrodysplasia; Hereditary Deforming Chondrodysplasias
Parent terms: is a autosomal dominant disease; is a exostosis; is a Osteochondromatosis; is a Hereditary Neoplastic Syndromes
Child terms with annotated genes: chondrodysplasia Blomstrand type (2); metachondromatosis (1); Metaphyseal Acroscyphodysplasia (1); Multiple Exostoses Type I (2); Multiple Exostoses Type II (1); Stuve-Wiedemann Syndrome (3); Kniest Like Dysplasia Lethal (1)
